KDM4A
Homo sapiens, miEAA, NPInter mature

microRNAs (47):
hsa-miR-93-3p, hsa-miR-1233-3p, hsa-miR-938, hsa-miR-512-3p, hsa-miR-4296, hsa-miR-505-3p, hsa-miR-429, hsa-miR-3184-5p, hsa-miR-1202, hsa-miR-329-3p, hsa-miR-1302, hsa-miR-7-2-3p, hsa-miR-361-3p, hsa-miR-154-3p, hsa-miR-200b-3p, hsa-miR-1184, hsa-miR-766-3p, hsa-miR-4271, hsa-miR-526b-3p, hsa-miR-106a-3p, hsa-miR-487a-3p, hsa-miR-23a-3p, hsa-miR-4265, hsa-miR-129-2-3p, hsa-miR-1301-3p,
hsa-miR-593-3p, hsa-miR-509-3-5p, hsa-miR-20b-3p, hsa-miR-200c-3p, hsa-miR-4322, hsa-miR-1180-3p, hsa-miR-24-2-5p, hsa-miR-665, hsa-miR-23b-3p, hsa-miR-519d-3p, hsa-miR-3157-5p, hsa-miR-371a-3p, hsa-miR-362-3p, hsa-miR-509-3p, hsa-miR-23c, hsa-miR-130a-3p, hsa-miR-129-1-3p, hsa-miR-106b-3p, hsa-miR-1226-3p, hsa-miR-502-3p, hsa-miR-4273, hsa-miR-583
